GO term: sphingolipid catabolic process
Species: Bos taurus
Database: Gene Ontology annotations
Description: The chemical reactions and pathways resulting in the breakdown of sphingolipids, any of a class of lipids containing the long-chain amine diol sphingosine or a closely related base (a sphingoid).
Identifier: GO:0030149
Synonyms: sphingolipid breakdown; sphingolipid catabolism; sphingolipid degradation
Parent terms: is a sphingolipid metabolic process; is a lipid catabolic process
Child terms with annotated genes: sphingomyelin catabolic process (7); glycosphingolipid catabolic process (13); ceramide catabolic process (18)
Aspect: biological process
Evidence codes: IEA electronic annotation; ISS sequence or structural similarity

Genes annotated directly (4):
- ENPP2 (ectonucleotide pyrophosphatase/phosphodiesterase 2): involved in, ISS
- GALC (galactosylceramidase): involved in, IEA
- SGPL1 (sphingosine-1-phosphate lyase 1): involved in, IEA
- VPS54 (VPS54 subunit of GARP complex): involved in, IEA

Further genes annotated to more specific terms (25):
ACER3 GM2A ACER2 HEXA GBA1 SMPDL3B GLA NEU1 SMPD2 NEU4 HEXB SMPD4 SMPDL3A ASAH2 NEU3 CEL SMPD1 ASAH1 GLB1 SMPD3 ACER1 GBA2 GBA3 SMPD5 NEU2
